Organism: Homo sapiens
Source: ChEA3, ARCHS4 co-expression library
Content: the 300 genes whose expression follows the factor's most closely across public RNA-seq samples

Co-expressed genes (300):
USP9YP26, SSR1, SACS, ZNF24, AP5M1, DDX3X, LBR, ZNF863P, DYRK1A, CARNMT1, SPCS3, EIF4B, CCNG1, XPO1, ATP11B, NEK7, TMPO, UBA2, STT3B, UHMK1, ACTR2, NUP205, TNPO1, SP1, MTPN,
NUFIP2, EIF3E, DCK, TMEM123, TPT1, PTGES3, GPBP1L1, TMX1, SRSF1, EEF1A1, HNRNPK, ZDHHC20, KRTAP5-14P, NMTRS-TGA3-1, IGHD1-1, IGHD1-14, IGHD1-20, IGHD1-26, IGHD1-7, IGHD1OR15-1A, IGHD1OR15-1B, IGHD2-21, IGHD4-11, IGHD4-17, IGHD4-23,
IGHD4-4, IGHD4OR15-4A, IGHD4OR15-4B, IGHD5-12, IGHD5-18, IGHD5-24, IGHD5-5, IGHD5OR15-5A, IGHD5OR15-5B, IGHD6-13, IGHD6-19, IGHD6-25, IGHD6-6, IGHD7-27, IGHVIII-22-2, TRBD1, TRDD1, TRDD2, TRDD3, TRIM60P10Y, SERBP1, ELOCP4, MBNL1, GTF2A1, IGHD3OR15-3A,
IGHD3OR15-3B, NUP153, USP25, TRIP12, PTAR1, TM9SF3, ELOCP13, TSPY21P, AGPS, MIB1, OSBPL8, STK26, TSPY16P, MTND3P3, YWHAEP2, PTBP3, IPO7, NUDT21, IGHD2OR15-2A, IGHD2OR15-2B, ATAD1, G3BP1, MDFIC, SLC5A3, RPL12P31,
ELOCP9, BTBD1, HNRNPU, CDY8P, PANK3, PPP4R3B, USP7, STRN, MTND3P20, ZC3H11A, PI4K2B, CMPK1, BACH1, LRPPRC, FAR1, TCEA1, PPP1CC, HNRNPA1, G3BP2, ABCE1, FBXL3, DHX9, LYPLA1, STAG1, TMED7,
TRAPPC10, GDI2, NAA50, PPP4R2, PNRC2, PPP1R8, DEK, CGGBP1, CANX, IGKV2D-36, KLHL15, CAPRIN1, ZBTB44, DESI2, SYNCRIP, PDS5A, ELOCP10, ELOCP34, RSL24D1, CAND1, RPS6, ARL5A, UBA6, PAPOLA, TOMM70,
DDX21, RPL4, RPS3A, EEF1G, SLC25A24, IPO5, GOPC, ARL5B, BRK1P2, HNRNPF, MARCHF7, RAD21, NUS1, CNOT1, ERBIN, RBM12, SF3B1, MORC3, TOP2B, TOPBP1, FAAP20, NRAS, SASS6, DHX15, CCT8,
LNPEP, PRKCI, WIPF1, LTBR, CRIPTOP1, IGHVII-67-1, ZNRF2, NUP58, WDR26, ANAPC1, NUP133, NUP50, PIK3CA, FEM1B, LSM14A, BCLAF1, SCYL2, URI1, TRAM1, OPA1, ZNF181, ST13, WDR82, PDIK1L, RPS4X,
CBX3, SMAD4, RBM27, TFAM, DDX17, DCP2, USP9YP24, EXOC5, TMED5, ELK3, NAP1L1, TRAPPC5, TASOR, PPP4R3A, AMD1, LTN1, PRKDC, ACTR3, CRYBG3, CREB1, NEMP1, ELOCP17, RRP1B, SFPQ, WAPL,
WDFY1, HEATR1, ETFB, RNF169, NCOA4, BMI1, BRWD3, CPSF6, ROMO1, SRSF10, PAXBP1, SP3, XRCC5, LMAN1, RPL9P8, CUL4B, ARHGAP19, ZNHIT1, CD164, KIF11, FBXO28, NPM1, SEPTIN2, SMC4, USO1,
NONO, RBMY2UP, UBE2V1P7, HNRNPA3, RNASEK, FUBP1, LMNB1, IARS2, RIF1, MEX3C, CD2AP, NDUFA3, U2SURP, CSE1L, SAMTOR, EPN1, USP1, THAP12, FAM91A1, KRTCAP2, ATP11C, UBE2E1, ANO6, CLIC4, TENT2,
IQGAP1, MIER3, MOB1A, IARS1, ATP6V0C, HS2ST1, AGGF1, GADD45GIP1, LARS1, EIF4G2, DEPDC1, CAB39, XPOT, SESN3, CCDC117, RAB8B, ELOVL5, CKAP5, DOCK11, SMCHD1, NOLC1, ABHD17AP7, TSN, HMMR, EIF3A

Transcription factor: GABPA (GA binding protein transcription factor subunit alpha)
